Phenotype: normal apoptosis
Species: Schizosaccharomyces pombe
Database: PomBase single-locus phenotype annotations
Description: A cellular process phenotype in which apoptosis is normal (i.e. indistinguishable from wild type). Apoptosis is a form of cell death characterized by rounding-up of the cell, retraction of pseudopodes, reduction of cellular volume (pyknosis), chromatin condensation, nuclear fragmentation (karyorrhexis), plasma membrane blebbing and fragmentation of the cell into apoptotic bodies.
Identifier: FYPO:0000378
Parent terms: is a normal cellular process

Genes whose perturbation gives this phenotype (7):
- cds1 (replication checkpoint kinase cds1): cds1delta (deletion, microscopy) PMID:16371652
- hus1 (checkpoint clamp complex protein Hus1): hus1delta (deletion, microscopy) PMID:16371652
- rad1 (checkpoint clamp complex protein Rad1): rad1delta (deletion, microscopy) PMID:16371652
- rad17 (RFC-like checkpoint protein Rad17): rad17delta (deletion, microscopy) PMID:16371652
- rad26 (ATR checkpoint kinase regulatory subunit Rad26): rad26delta (deletion, microscopy) PMID:16371652
- rad3 (ATR checkpoint kinase Rad3): rad3delta (deletion, microscopy) PMID:16371652
- rad9 (checkpoint clamp complex protein Rad9): rad9delta (deletion, microscopy) PMID:16371652
